# abdominal neuron

Organism: Drosophila melanogaster
Source: FlyBase phenotype annotations (phenotypic class, or the anatomical structure affected)

Any neuron (FBbt:00005106) that has its soma located in some abdomen (FBbt:00000020).

Genes whose perturbation gives this phenotype (1):
- ecd (ecdysoneless): ecd<1> (pupal stage P6) PMID:31415125

Further genes annotated to more specific terms (64):
- ab (abrupt)
- abd-A (abdominal A)
- Abd-B (Abdominal B)
- Adf1 (Adh transcription factor 1)
- amos (absent MD neurons and olfactory sensilla)
- aop (anterior open)
- Bgb (Big brother)
- cato (cousin of atonal)
- Cirl (Calcium-independent receptor for alpha-latrotoxin)
- Dcr-1 (Dicer-1)
- Delta (delta)
- eg (eagle)
- Egfr (Epidermal growth factor receptor)
- ena (enabled)
- exd (extradenticle)
- fkh (fork head)
- fru (fruitless)
- gcm (glial cells missing)
- Gr63a (Gustatory receptor 63a)
- heca (headcase)
- hth (homothorax)
- Imp (IGF-II mRNA-binding protein)
- insc (inscuteable)
- klu (klumpfuss)
- Lkr (Leucokinin receptor)
- lola (longitudinals lacking)
- mir-9a (mir-9a stem loop)
- mora (morgana)
- Ndg (Nidogen)
- NetA (Netrin-A)
- numb (numb)
- oc (ocelliless)
- Oli (Olig family)
- p120ctn (p120 catenin)
- path (pathetic)
- pdm3 (pou domain motif 3)
- pnr (pannier)
- pnt (pointed)
- Poxn (Pox neuro)
- Ppt1 (Palmitoyl-protein thioesterase 1)
- prel (preli-like)
- Rab5 (Rab5)
- rictor (rapamycin-insensitive companion of Tor)
- robo1 (roundabout 1)
- robo2 (roundabout 2)
- run (runt)
- S (Star)
- Sema2a (Semaphorin 2a)
- sens (senseless)
- shrb (shrub)
- sim (single-minded)
- Sin1 (SAPK-interacting protein 1)
- sli (slit)
- sna (snail)
- spdo (sanpodo)
- spen (split ends)
- spi (spitz)
- stl (stall)
- trn (tartan)
- ttk (tramtrack)
- Ubx (Ultrabithorax)
- Vps28 (Vacuolar protein sorting 28)
- vvl (ventral veins lacking)
- wor (worniu)

Identifier: FBbt:00001987
Parent terms: is a neuron; part of embryonic nervous system of abdomen; part of nervous system of embryonic/larval abdomen
Child terms with annotated genes: larval abdominal 1 neuron (14); larval abdominal 2 neuron (11); larval abdominal 3 neuron (11); larval abdominal 4 neuron (12); larval abdominal 5 neuron (12); larval abdominal 6 neuron (12); larval abdominal 7 neuron (11); larval A1-7-innervating dorsal VUM motor neuron (3); larval A1-7-innervating ventral VUM motor neuron (3); larval A1-7-innervating lateral VUM motor neuron (3); adult Ilp7 neuron (1); adult fruitless vAB3 neuron (1); abdominal sensory neuron (53); larval abdominal ganglion Leucokinin neuron (2); adult abdominal ganglion Leucokinin neuron (1); larval serotonergic abdominal neuron (4)
